Disease: immunodeficiency 51
Species: Caenorhabditis elegans
Database: Alliance of Genome Resources disease annotations
Description: A primary immunodeficiency disease characterized by onset of chronic mucocutaneous candidiasis in the first years of life and lack of cellular responses to stimulation with certain IL17 isoforms that has material basis in homozygous or compound heterozygous mutation in the IL17RA gene on chromosome 22q11.1.
Identifier: DOID:0111996
Synonyms: CANDF5; familial candidiasis 5; IMD51
Parent terms: is a autosomal recessive disease; is a chronic mucocutaneous candidiasis; is a primary immunodeficiency disease
Evidence codes: IEA electronic annotation

Associated genes (2):
- ilcr-1 (Interleukin cytokine receptor-related protein 1): implicated via orthology, IEA based on IL17RA (Hsa)
- ilcr-2 (Interleukin cytokine receptor-related protein 2): implicated via orthology, IEA based on IL17RA (Hsa)
